C19orf43
Homo sapiens, miEAA, NPInter mature

microRNAs (8):
- hsa-miR-204-3p
- hsa-miR-615-3p
- hsa-miR-493-3p
- hsa-miR-1266-5p
- hsa-miR-92a-2-5p
- hsa-miR-425-3p
- hsa-miR-20a-3p
- hsa-miR-211-3p
